Organism: Rattus norvegicus
Source: Gene Ontology annotations
Aspect: molecular function
Evidence codes: IBA biological aspect of ancestor; IEA electronic annotation; ISO sequence orthology; ISS sequence or structural similarity

Genes annotated directly (2):
- Epo: enables, IEA; ISS; IBA; ISO
- Rnf41 (ring finger protein 41): enables, IEA; ISO

GO term: erythropoietin receptor binding
Binding to an erythropoietin receptor.
Identifier: GO:0005128
Parent terms: is a cytokine receptor binding
